Organism: Sus scrofa
Source: Gene Ontology annotations
Aspect: biological process
Evidence codes: IEA electronic annotation

Genes annotated directly (1):
- LOC100520248 (EP300-interacting inhibitor of differentiation 2): involved in, IEA

GO term: transforming growth factor beta receptor complex assembly
The aggregation, arrangement and bonding together of a ligand-bound type II transforming growth factor beta (TGF-beta) receptor dimer with a type I TGF-beta receptor dimer, following ligand binding, to form a heterotetrameric TGF-beta receptor complex.
Identifier: GO:0007181
Synonyms: TGF-beta receptor complex assembly; TGF-beta:type II receptor:type I receptor complex assembly; TGFbeta receptor complex assembly
Parent terms: is a protein-containing complex assembly; part of transforming growth factor beta receptor signaling pathway
